GO term: pexophagy
Species: Candida albicans SC5314
Database: Gene Ontology annotations
Description: The selective autophagy process in which a peroxisome is degraded by macroautophagy.
Identifier: GO:0000425
Synonyms: macropexophagy
Parent terms: is a macroautophagy; is a autophagy of peroxisome
Aspect: biological process
Evidence codes: IBA biological aspect of ancestor

Genes annotated directly: involved in, IBA (9):
ATG11 ATG17 VPS34 CAALFM_C103330CA SPO72 ATG18 CAALFM_C210470CA VPS15 CAALFM_C405350WA
